GO term: cellular response to norepinephrine stimulus
Organism: Homo sapiens
Source: Gene Ontology annotations
Aspect: biological process
Evidence codes: IDA direct assay; IEA electronic annotation; ISS sequence or structural similarity
Any process that results in a change in state or activity of a cell (in terms of movement, secretion, enzyme production, gene expression, etc.) as a result of a norepinephrine stimulus. Norepinephrine is a catecholamine that has the formula C8H11NO3; it acts as a hormone, and as a neurotransmitter in most of the sympathetic nervous system.
Identifier: GO:0071874
Synonyms: cellular response to noradrenaline stimulus
Parent terms: is a cellular response to catecholamine stimulus; is a response to norepinephrine

Genes annotated directly (4):
- APP (amyloid beta precursor protein): involved in, IEA
- APLP1 (amyloid beta precursor like protein 1): involved in, IDA PMID:16531006
- MIR17 (microRNA 17): involved in, ISS (part of cellular response to norepinephrine stimulus; occurs in cardiac muscle cell)
- PRKD1 (protein kinase D1): involved in, IEA
